Disease: ossification of the posterior longitudinal ligament of spine
Species: Danio rerio
Database: Alliance of Genome Resources disease annotations
Description: A connective tissue disease characterized by ectopic ossification of the posterior longitudinal spinal ligament resulting in spinal cord compression, myelopathy and hyperreflexia.
Identifier: DOID:0060887
Synonyms: OPLL
Parent terms: is a Ossification of Posterior Longitudinal Ligament
Evidence codes: IEA electronic annotation

Associated genes (2):
- bmp4 (bone morphogenetic protein 4): implicated via orthology, IEA based on BMP4 (Hsa)
- enpp1 (ectonucleotide pyrophosphatase/phosphodiesterase 1): implicated via orthology, IEA based on ENPP1 (Hsa); IEA based on Enpp1 (Mmu)
